# Cholinergic neurons

Organism: Mus musculus
Source: PanglaoDB
Organ: Brain
Germ layer: Ectoderm

Canonical markers (7):
- Ache (acetylcholinesterase)
- Acly (ATP citrate lyase)
- Brca1 (breast cancer 1, early onset)
- Chat (choline O-acetyltransferase)
- Slc18a3 (solute carrier family 18 (vesicular monoamine), member 3)
- Slc5a7 (solute carrier family 5 (choline transporter), member 7)
- Tac1 (tachykinin 1)
